Organism: Gallus gallus
Source: Gene Ontology annotations
Aspect: biological process
Evidence codes: IEA electronic annotation

Genes annotated directly (1):
- ZNF703 (zinc finger protein 703): involved in, IEA

Further genes annotated to more specific terms (3):
- SH2B3 (SH2B adaptor protein 3)
- C1QTNF1 (C1q and TNF related 1)
- CD9 (CD9 molecule)

GO term: negative regulation of homotypic cell-cell adhesion
Any process that stops, prevents, or reduces the frequency, rate, or extent of homotypic cell-cell adhesion.
Identifier: GO:0034111
Parent terms: is a negative regulation of cell-cell adhesion; is a regulation of homotypic cell-cell adhesion
Regulates: negatively regulates homotypic cell-cell adhesion
Child terms with annotated genes: negative regulation of platelet aggregation (3)
